Organism: Mus musculus
Source: miEAA, miRWalk Organs mature

microRNAs (3):
mmu-miR-219a-5p, mmu-miR-23a-3p, mmu-miR-23b-3p

microRNA set: Myelin Sheath
